# neuromyelitis optica

Organism: Homo sapiens
Source: GenCC gene-disease validity submissions

Genes (4):
- AQP4 (aquaporin 4): limited (unknown, Ambry Genetics)
- C5orf47 (chromosome 5 open reading frame 47): limited (autosomal dominant, Ambry Genetics)
- FAM194C (family with sequence similarity 194 member C): limited (autosomal dominant, Ambry Genetics)
- ZNF606 (zinc finger protein 606): limited (autosomal dominant, Ambry Genetics)

Identifier: MONDO:0019100
